RNA uridylyltransferase activity
Bos taurus, Gene Ontology annotations

Catalysis of the reaction: UTP + RNA(n) = diphosphate + RNA(n+1).

Identifier: GO:0050265
Synonyms: poly(U) polymerase activity; polynucleotide uridylyltransferase activity; UTP:RNA uridylyltransferase activity
Parent terms: is a uridylyltransferase activity; is a catalytic activity, acting on RNA
Aspect: molecular function
Evidence codes: IBA biological aspect of ancestor; IEA electronic annotation; ISS sequence or structural similarity

Genes annotated directly (3):
- TUT1 (terminal uridylyl transferase 1, U6 snRNA-specific): enables, IEA; ISS; IBA
- TUT4 (terminal uridylyl transferase 4): enables, IEA
- TUT7 (terminal uridylyl transferase 7): enables, IEA
